GO term: tRNA-uridine 2-sulfurtransferase activity
Species: Saccharomyces cerevisiae S288C
Database: Gene Ontology annotations
Description: Catalysis of the reaction: AH2 + ATP + S-sulfanyl-L-cysteinyl-[protein] + uridine(34) in tRNA = 2-thiouridine(34) in tRNA + A + AMP + diphosphate + H+ + L-cysteinyl-[protein].
Identifier: GO:0103016
Parent terms: is a sulfurtransferase activity; is a catalytic activity, acting on a tRNA
Aspect: molecular function
Evidence codes: IBA biological aspect of ancestor; IEA electronic annotation; IMP mutant phenotype

Genes annotated directly (1):
- SLM3 (tRNA-5-taurinomethyluridine 2-sulfurtransferase): enables, IMP PMID:15509579; IEA; IBA
